Organism: Rattus norvegicus
Source: Rat Genome Database disease ontology annotations
Evidence codes: IMP mutant phenotype; ISO sequence orthology

Genes annotated directly (11):
- Retreg1 (reticulophagy regulator 1): ISO from CTD PMID:19838196; ISO from ClinVar PMID:19838196
- Scn9a (sodium voltage-gated channel alpha subunit 9): ISO from ClinVar PMID:19763161
- Kif1a (kinesin family member 1A): ISO from ClinVar PMID:21820098; ISO PMID:21820098; ISO PMID:25265257
- Gdnf (glial cell derived neurotrophic factor): ISO from OMIA PMID:15842538
- Flvcr1 (FLVCR choline and heme transporter 1): ISO from ClinVar PMID:25741868
- Cct4 (chaperonin containing TCP1 subunit 4): IMP PMID:12874111
- Dnmt1 (DNA methyltransferase 1): ISO from CTD PMID:21532572; ISO PMID:21532572
- Ngf (nerve growth factor): ISO from CTD
- Ntrk1 (neurotrophic receptor tyrosine kinase 1): ISO from CTD; ISO from ClinVar PMID:11668614; ISO PMID:18077166; 4 more
- Wnk1 (WNK lysine deficient protein kinase 1): ISO from ClinVar PMID:17344846; ISO from ClinVar PMID:22910560
- Elp1 (elongator acetyltransferase complex subunit 1): ISO from ClinVar PMID:25741868

Further genes annotated to more specific terms (12):
Atl1 Atl3 Cct5 Dst Iars2 Prdm12 Rfc1 Scn11a Sptlc1 Sptlc2 Tecpr2 Zfhx2

Disease: hereditary sensory and autonomic neuropathy
A neuropathy characterized by axonal atrophy and degeneration, exclusively or predominantly affecting the sensory neurons, and variable autonomic dysfunction that has material basis in an inherited mutation. Loss of pain and temperature sensation is an early and predominant, but not universal, symptom.
Identifier: DOID:0050548
Synonyms: congenital sensory neuropathies; congenital sensory neuropathy; hereditary sensory and autonomic neuropathies; hereditary sensory neuropathies; hereditary sensory neuropathy; hereditary sensory radicular neuropathy
Parent terms: is a polyneuropathy; is a neuropathy; is a Nervous System Heredodegenerative Disorders; is a Nervous System Malformations
Child terms with annotated genes: autosomal recessive sensory neuropathy with spastic paraplegia (1); hereditary sensory and autonomic neuropathy type 5 (2); congenital insensitivity to pain with anhidrosis (1); cerebellar ataxia, neuropathy, and vestibular areflexia syndrome (1); hereditary sensory and autonomic neuropathy type 7 (1); hereditary sensory and autonomic neuropathy type 6 (1); hereditary sensory and autonomic neuropathy type 8 (1); hereditary sensory and autonomic neuropathy type 2 (4); hereditary sensory and autonomic neuropathy type 1 (5); Marsili syndrome (1); hereditary sensory and autonomic neuropathy type 9 (1); familial dysautonomia (1); CATARACTS, GROWTH HORMONE DEFICIENCY, SENSORY NEUROPATHY, SENSORINEURAL HEARING LOSS, AND SKELETAL DYSPLASIA (1)
